Relations of Homo sapiens CEP350 in curated interaction databases, through Pathway Commons

CEP350 interacts with ACTR3 (BioGRID) [PMID 34079125]; AGBL4 (BioGRID) [PMID 36674791]; AMOT (BioGRID) [PMID 34079125]; ANAPC2 (BioGRID) [PMID 34079125]; AP2B1 (BioGRID) [PMID 34079125]; APP (IntAct) [PMID 31413325, 35914814]; APTX (IntAct/BioGRID/HPRD) [PMID 16713569]; ARL10 (BioGRID) [PMID 35844135]; ATG16L1 (BioGRID) [PMID 37689310]; ATOH1 (BioGRID) [PMID 27542412]; ATP5F1A (IntAct/BioGRID) [PMID 30021884]; BRCA1 (BioGRID) [PMID 22990118]; BRD4 (IntAct) [PMID 22761572]; CAMSAP2 (BioGRID) [PMID 34079125]; CBX6 (IntAct/BioGRID) [PMID 21282530]; CCDC13 (IntAct) [PMID 24816561]; CCDC14 (BioGRID) [PMID 34079125]; CCDC8 (BioGRID) [PMID 24711643]; CCDC85A (BioGRID) [PMID 33961781]; CDC14A (IntAct/BioGRID) [PMID 27880917]; CDC16 (IntAct/BioGRID) [PMID 28514442, 33961781]; CDK5RAP2 (IntAct/BioGRID) [PMID 34079125, 35709258]; CEP104 (IntAct/BioGRID) [PMID 26638075]; CEP120 (IntAct/BioGRID) [PMID 26638075]; CEP128 (IntAct/BioGRID) [PMID 26638075].
CEP350 interacts with CEP135 (IntAct/BioGRID) [PMID 26638075, 34079125]; CEP152 (BioGRID) [PMID 24613305]; CEP19 (IntAct/BioGRID) [PMID 26638075, 28625565, 33961781]; CEP192 (BioGRID) [PMID 24613305]; CEP250 (BioGRID) [PMID 23443559]; CEP290 (IntAct/BioGRID) [PMID 26638075]; CEP43 (IntAct/BioGRID) [PMID 16314388, 20360068, 26186194, 26496610, 26638075, 28514442 and 3 more]; CEP63 (IntAct/BioGRID) [PMID 24613305, 26638075, 35709258]; CEP78 (BioGRID) [PMID 34259627]; CEP85 (BioGRID) [PMID 29395067]; CEP89 (IntAct/BioGRID) [PMID 26638075]; CFAP184 (BioGRID) [PMID 33961781]; CFTR (IntAct) [PMID 36012204]; CNOT9 (BioGRID) [PMID 29395067]; CNTRL (IntAct/BioGRID) [PMID 26638075]; CTNNA1 (IntAct/DIP/BioGRID) [PMID 25764135, 34079125]; CYLD (BioGRID) [PMID 25134987, 31067453]; DCAF4 (BioGRID) [PMID 37689310]; DCTN1 (BioGRID) [PMID 34079125]; DCTN2 (BioGRID) [PMID 34079125]; DISC1 (IntAct/BioGRID) [PMID 31413325, 33961781]; DUSP16 (BioGRID) [PMID 33961781]; EGLN3 (BioGRID) [PMID 26972000]; EIF4G1 (BioGRID) [PMID 35271311]; FHIP2A (IntAct) [PMID 34882091].
CEP350 interacts with GOLGA1 (BioGRID) [PMID 34079125]; GSK3A (BioGRID) [PMID 36779422]; GSK3B (IntAct/BioGRID) [PMID 29568061, 36779422]; HIF1A (IntAct/BioGRID) [PMID 26496610]; HIF1AN (IntAct/BioGRID) [PMID 26972000]; HOOK2 (IntAct) [PMID 34882091]; IL32 (BIND) [PMID 15615782]; KCNE3 (BioGRID) [PMID 33961781]; KDM1A (BioGRID) [PMID 34079125]; KIAA0753 (IntAct/BioGRID) [PMID 24613305, 26638075]; KIF11 (IntAct/BioGRID) [PMID 26496610]; KIF1B (BioGRID) [PMID 29395067]; KIF22 (IntAct/BioGRID) [PMID 26496610]; KIFAP3 (IntAct/BioGRID) [PMID 26496610]; KRT18 (BioGRID) [PMID 34079125]; KRT19 (BioGRID) [PMID 34079125]; KRT2 (BioGRID) [PMID 33961781]; KRT8 (BioGRID) [PMID 34079125]; LATS1 (BioGRID) [PMID 34079125]; MAPK1 (IntAct/BioGRID) [PMID 23602568]; MAPRE1 (IntAct/BioGRID) [PMID 26496610, 34079125, 35271311]; MAPRE3 (BioGRID) [PMID 34079125]; MAPT (IntAct) [PMID 26269332]; MCC (BioGRID) [PMID 33961781]; MED4 (IntAct/BioGRID) [PMID 25281560].
CEP350 interacts with MOV10 (BioGRID) [PMID 29395067]; NCKAP5 (BioGRID) [PMID 33961781]; NDC80 (BioGRID) [PMID 34079125]; NEURL4 (IntAct) [PMID 29426014]; NIN (IntAct/BioGRID) [PMID 26638075, 28718761]; NINL (IntAct/BioGRID) [PMID 26638075]; NR1H3 (BIND/BioGRID) [PMID 15615782]; NR3C1 (BioGRID) [PMID 31182584]; NXF1 (BioGRID) [PMID 22658674]; OFD1 (IntAct/BioGRID) [PMID 26496610, 26638075]; PCDH7 (IntAct/BioGRID) [PMID 26496610]; PCM1 (IntAct/BioGRID) [PMID 26638075, 31067453, 34079125]; PCNT (BioGRID) [PMID 34079125]; PFN1 (BioGRID) [PMID 34079125]; PIP (BioGRID) [PMID 33961781]; PLEKHA5 (IntAct/BioGRID) [PMID 20936779]; PLK4 (BioGRID) [PMID 24613305, 27872092]; PNMA2 (BioGRID) [PMID 33961781]; PPARA (BIND/BioGRID) [PMID 15615782]; PPARD (BIND/BioGRID) [PMID 15615782]; PPARG (BIND/BioGRID) [PMID 15615782]; PPP2CA (BioGRID) [PMID 19156129, 35271311]; PPP2CB (IntAct/BioGRID) [PMID 26186194, 26496610, 28514442, 33961781, 35271311]; PPP2R1A (IntAct/BioGRID) [PMID 19156129, 28330616, 33961781]; PPP2R3C (IntAct/BioGRID) [PMID 26496610, 35271311].
CEP350 interacts with PRKN (BioGRID) [PMID 35256949]; PRNP (BioGRID) [PMID 36543142]; PXN (BioGRID) [PMID 34079125]; RABL2B (BioGRID) [PMID 33961781]; RAF1 (BioGRID) [PMID 36244648]; RET (BioGRID) [PMID 26638075, 31067453, 34079125]; RITA1 (BioGRID) [PMID 33961781]; RNF10 (BioGRID) [PMID 33961781]; RNF40 (BioGRID) [PMID 35271311]; RPGRIP1L (IntAct/BioGRID) [PMID 26638075]; S100A2 (BioGRID) [PMID 33961781]; SAMD4B (BioGRID) [PMID 29395067]; SASS6 (BioGRID) [PMID 34079125]; SEPTIN10 (BioGRID) [PMID 34079125]; SFN (IntAct/BioGRID) [PMID 36931259]; SPATA2 (BioGRID) [PMID 31067453]; SPICE1 (IntAct/BioGRID) [PMID 26638075]; SQSTM1 (BioGRID) [PMID 30581152, 34079125]; SSX2IP (IntAct/BioGRID) [PMID 26638075]; STAU1 (BioGRID) [PMID 36232890]; STIL (BioGRID) [PMID 34079125]; SYNE3 (BioGRID) [PMID 34079125]; TDRD3 (BioGRID) [PMID 29395067]; TIPARP (BioGRID) [PMID 35439318]; TNIK (IntAct) [PMID 31413325].
CEP350 interacts with TP53 (BioGRID) [PMID 32807901]; TPTE2 (IntAct/BioGRID) [PMID 27880917]; TRIM36 (BioGRID) [PMID 34079125]; TRIM37 (BioGRID) [PMID 32908313]; TRIM52 (BioGRID) [PMID 33961781]; VASP (BioGRID) [PMID 34079125]; VCP (BioGRID) [PMID 35271311]; VIRMA (BioGRID) [PMID 29395067, 29507755]; VPS33B (BioGRID) [PMID 29778605]; WEE1 (IntAct/BioGRID) [PMID 26496610]; XPO1 (BioGRID) [PMID 26673895]; YWHAB (IntAct/BioGRID) [PMID 36931259]; YWHAG (IntAct/BioGRID) [PMID 36931259]; YWHAH (IntAct/BioGRID) [PMID 36931259]; YWHAQ (IntAct/BioGRID) [PMID 36931259]; ZYX (BioGRID) [PMID 34079125].